# Myocarditis

Organism: Homo sapiens
Source: Human Phenotype Ontology gene annotations

Inflammation of the myocardium.

Genes with this phenotype in their diseases (42):
- C4A (complement C4A (Chido/Rodgers blood group)): Behçet disease (ORPHA:117, occasional)
- CCND1 (cyclin D1): Von Hippel-Lindau disease (ORPHA:892, very rare)
- CCR1 (C-C motif chemokine receptor 1): Behçet disease (ORPHA:117, occasional)
- CD4 (CD4 molecule): Whipple disease (ORPHA:3452, occasional)
- DLST (dihydrolipoamide S-succinyltransferase): Hereditary pheochromocytoma-paraganglioma (ORPHA:29072, occasional)
- DNMT3A (DNA methyltransferase 3 alpha): Sporadic pheochromocytoma/secreting paraganglioma (ORPHA:276621, occasional)
- DOT1L (DOT1 like histone lysine methyltransferase): Nil-Deshwar neurodevelopmental syndrome (OMIM:621265, 1/5)
- EPAS1 (endothelial PAS domain protein 1): Sporadic pheochromocytoma/secreting paraganglioma (ORPHA:276621, occasional)
- ERAP1 (endoplasmic reticulum aminopeptidase 1): Behçet disease (ORPHA:117, occasional)
- FAS (Fas cell surface death receptor): Behçet disease (ORPHA:117, occasional)
- FH (fumarate hydratase): Hereditary pheochromocytoma-paraganglioma (ORPHA:29072, occasional)
- GPX4 (glutathione peroxidase 4): Spondylometaphyseal dysplasia, Sedaghatian type (ORPHA:93317, occasional); spondylometaphyseal dysplasia, Sedaghatian type (OMIM:250220)
- HLA-B (major histocompatibility complex, class I, B): Behçet disease (ORPHA:117, occasional)
- IFNGR1 (interferon gamma receptor 1): Behçet disease (ORPHA:117, occasional)
- IL10 (interleukin 10): Behçet disease (ORPHA:117, occasional)
- IL12A (interleukin 12A): Behçet disease (ORPHA:117, occasional)
- IL12A-AS1 (IL12A antisense RNA 1): Behçet disease (ORPHA:117, occasional)
- IL23R (interleukin 23 receptor): Behçet disease (ORPHA:117, occasional)
- IRF4 (interferon regulatory factor 4): Whipple disease (ORPHA:3452, occasional)
- KIF1B (kinesin family member 1B): Hereditary pheochromocytoma-paraganglioma (ORPHA:29072, occasional)
- KLRC4 (killer cell lectin like receptor C4): Behçet disease (ORPHA:117, occasional)
- MAX (MYC associated transcriptional regulator X): Hereditary pheochromocytoma-paraganglioma (ORPHA:29072, occasional)
- MDH2 (malate dehydrogenase 2): Hereditary pheochromocytoma-paraganglioma (ORPHA:29072, occasional)
- MEFV (MEFV innate immunity regulator, pyrin): Behçet disease (ORPHA:117, occasional)
- NAXD (NAD(P)HX dehydratase): NAD(P)HX dehydratase deficiency (ORPHA:555402, occasional)
- NF1 (neurofibromin 1): Hereditary pheochromocytoma-paraganglioma (ORPHA:29072, occasional)
- NRAP (nebulin related anchoring protein): dilated cardiomopathy 2N (OMIM:621595, 1/1)
- POPDC2 (popeye domain cAMP effector 2): Cardiac Conduction Disease with or without Dilated Cardiomyopathy 2 (OMIM:621367, 2/6)
- PPA2 (inorganic pyrophosphatase 2): sudden cardiac failure, infantile (OMIM:617222)
- RET (ret proto-oncogene): Hereditary pheochromocytoma-paraganglioma (ORPHA:29072, occasional); Sporadic pheochromocytoma/secreting paraganglioma (ORPHA:276621, occasional)
- SDHA (succinate dehydrogenase complex flavoprotein subunit A): Hereditary pheochromocytoma-paraganglioma (ORPHA:29072, occasional)
- SDHAF2 (succinate dehydrogenase complex assembly factor 2): Hereditary pheochromocytoma-paraganglioma (ORPHA:29072, occasional)
- SDHB (succinate dehydrogenase complex iron sulfur subunit B): Hereditary pheochromocytoma-paraganglioma (ORPHA:29072, occasional); Sporadic pheochromocytoma/secreting paraganglioma (ORPHA:276621, occasional)
- SDHC (succinate dehydrogenase complex subunit C): Hereditary pheochromocytoma-paraganglioma (ORPHA:29072, occasional)
- SDHD (succinate dehydrogenase complex subunit D): Hereditary pheochromocytoma-paraganglioma (ORPHA:29072, occasional); Sporadic pheochromocytoma/secreting paraganglioma (ORPHA:276621, occasional)
- SLC25A11 (solute carrier family 25 member 11): Hereditary pheochromocytoma-paraganglioma (ORPHA:29072, occasional)
- SLC2A10 (solute carrier family 2 member 10): Arterial tortuosity syndrome (ORPHA:3342, occasional)
- STAT4 (signal transducer and activator of transcription 4): Behçet disease (ORPHA:117, occasional)
- TLR4 (toll like receptor 4): Behçet disease (ORPHA:117, occasional)
- TMEM127 (transmembrane protein 127): Hereditary pheochromocytoma-paraganglioma (ORPHA:29072, occasional)
- UBAC2 (UBA domain containing 2): Behçet disease (ORPHA:117, occasional)
- VHL (von Hippel-Lindau tumor suppressor): Hereditary pheochromocytoma-paraganglioma (ORPHA:29072, occasional); Von Hippel-Lindau disease (ORPHA:892, very rare); Sporadic pheochromocytoma/secreting paraganglioma (ORPHA:276621, occasional)

Genes in whose patients this phenotype was looked for and not seen (1):
- CALM1 (calmodulin 1): long QT syndrome 14 (OMIM:616247, 0/1)

Identifier: HP:0012819
Synonyms: Inflammation of heart muscle
Parent terms: is a Abnormal myocardium morphology
